gnal
Homo sapiens, Harmonizome dataset GeneRIF Biological Term Annotations

guanine nucleotide binding protein (G protein), alpha activating activity polypeptide, olfactory type. This gene encodes a stimulatory G protein alpha subunit which mediates odorant signaling in the olfactory epithelium. This protein couples dopamine type 1 receptors and adenosine A2A receptors and is widely expressed in the central nervous system. Mutations in this gene have been associated with dystonia 25 and this gene is located in a susceptibility region for bipolar disorder and schizophrenia. Alternative splicing results in multiple transcript variants. [provided by RefSeq, Dec 2013] (NCBI Entrez Gene Database, 2774)

Set type: biological term
Association: gene-biological term associations from literature-supported statements describing functions of genes
Measurement: association by literature curation

Genes (3):
- GNAL (G protein subunit alpha L)
- THAP1 (THAP domain containing 1)
- TOR1A (torsin family 1 member A)
